negative regulation of interleukin-12 production (GO:0032695)
Homo sapiens, miEAA, GO Annotations indirect mature

microRNAs (261):
hsa-miR-3921, hsa-miR-4778-3p, hsa-miR-30c-2-3p, hsa-miR-185-5p, hsa-miR-3913-5p, hsa-miR-7850-5p, hsa-miR-4528, hsa-miR-30b-3p, hsa-miR-8084, hsa-miR-2682-3p, hsa-miR-4756-5p, hsa-miR-7977, hsa-miR-6861-5p, hsa-miR-6817-3p, hsa-miR-6865-3p, hsa-miR-5003-5p, hsa-miR-3178, hsa-miR-320c, hsa-let-7c-5p, hsa-miR-297, hsa-miR-3665, hsa-miR-6086, hsa-miR-6756-3p, hsa-miR-6515-3p, hsa-miR-1233-3p,
hsa-miR-1225-3p, hsa-miR-6799-5p, hsa-miR-4739, hsa-miR-4789-3p, hsa-miR-6791-5p, hsa-miR-194-5p, hsa-miR-378a-5p, hsa-miR-6825-5p, hsa-miR-8058, hsa-miR-5088-3p, hsa-miR-125a-3p, hsa-miR-5011-5p, hsa-miR-24-3p, hsa-miR-1827, hsa-miR-4637, hsa-miR-4793-3p, hsa-miR-491-5p, hsa-miR-92a-2-5p, hsa-let-7i-5p, hsa-miR-4508, hsa-miR-3612, hsa-miR-548c-3p, hsa-miR-155-5p, hsa-miR-329-3p, hsa-miR-6788-5p,
hsa-miR-3156-3p, hsa-miR-4534, hsa-miR-1269a, hsa-miR-455-3p, hsa-miR-335-3p, hsa-miR-5787, hsa-miR-6742-3p, hsa-miR-411-3p, hsa-miR-4768-5p, hsa-miR-4755-3p, hsa-miR-502-5p, hsa-miR-19b-3p, hsa-miR-484, hsa-miR-6784-3p, hsa-miR-182-5p, hsa-miR-6777-3p, hsa-miR-6808-5p, hsa-miR-1233-5p, hsa-miR-6733-3p, hsa-miR-4493, hsa-miR-3689a-3p, hsa-miR-199a-5p, hsa-miR-4775, hsa-miR-4495, hsa-miR-6802-3p,
hsa-miR-4653-5p, hsa-miR-1252-3p, hsa-miR-124-3p, hsa-miR-2467-3p, hsa-miR-4645-5p, hsa-miR-877-3p, hsa-miR-5189-3p, hsa-miR-1-3p, hsa-miR-25-5p, hsa-miR-6875-3p, hsa-miR-487b-3p, hsa-miR-4276, hsa-miR-3609, hsa-miR-7110-3p, hsa-miR-6766-5p, hsa-miR-106a-5p, hsa-miR-190a-3p, hsa-miR-30c-5p, hsa-miR-4458, hsa-miR-6873-3p, hsa-miR-30a-3p, hsa-miR-548g-3p, hsa-let-7f-5p, hsa-miR-3127-3p, hsa-miR-4520-2-3p,
hsa-miR-4682, hsa-miR-92a-3p, hsa-miR-940, hsa-miR-887-5p, hsa-miR-6833-3p, hsa-miR-132-3p, hsa-let-7d-5p, hsa-miR-548m, hsa-miR-4441, hsa-miR-6889-5p, hsa-miR-30c-1-3p, hsa-miR-3121-3p, hsa-miR-511-5p, hsa-miR-6780a-3p, hsa-miR-4659b-3p, hsa-miR-3163, hsa-miR-3620-3p, hsa-miR-629-3p, hsa-miR-6785-5p, hsa-miR-3941, hsa-miR-6877-3p, hsa-miR-155-3p, hsa-miR-4514, hsa-miR-7-1-3p, hsa-miR-6862-3p,
hsa-miR-4292, hsa-miR-19a-3p, hsa-miR-4500, hsa-miR-605-3p, hsa-miR-766-5p, hsa-miR-6511a-5p, hsa-miR-4302, hsa-miR-567, hsa-miR-17-5p, hsa-miR-8485, hsa-miR-4692, hsa-miR-93-3p, hsa-miR-6857-5p, hsa-miR-1321, hsa-miR-504-5p, hsa-miR-3134, hsa-miR-26b-5p, hsa-miR-4450, hsa-miR-7111-3p, hsa-miR-6499-3p, hsa-miR-4691-5p, hsa-miR-412-3p, hsa-miR-3149, hsa-miR-4486, hsa-miR-98-5p,
hsa-miR-20a-5p, hsa-miR-551b-5p, hsa-miR-6792-3p, hsa-miR-5009-5p, hsa-miR-942-5p, hsa-miR-4728-5p, hsa-let-7b-5p, hsa-miR-7703, hsa-miR-6756-5p, hsa-miR-6893-5p, hsa-miR-6819-3p, hsa-miR-6777-5p, hsa-miR-6769b-3p, hsa-miR-1236-3p, hsa-miR-6781-3p, hsa-miR-4777-3p, hsa-miR-6780a-5p, hsa-miR-4708-5p, hsa-miR-4770, hsa-miR-16-5p, hsa-miR-301a-3p, hsa-miR-377-3p, hsa-miR-4257, hsa-miR-375-3p, hsa-miR-3529-3p,
hsa-miR-657, hsa-miR-4537, hsa-miR-3689b-3p, hsa-miR-193a-3p, hsa-miR-4448, hsa-miR-6754-3p, hsa-miR-3937, hsa-miR-4529-3p, hsa-miR-503-3p, hsa-miR-335-5p, hsa-miR-4270, hsa-miR-509-3-5p, hsa-miR-6088, hsa-miR-4418, hsa-miR-650, hsa-miR-6758-3p, hsa-miR-675-3p, hsa-miR-3121-5p, hsa-miR-4723-3p, hsa-miR-7-2-3p, hsa-miR-380-3p, hsa-miR-3122, hsa-miR-4505, hsa-miR-9-5p, hsa-miR-450a-1-3p,
hsa-miR-4306, hsa-miR-7106-5p, hsa-miR-1910-3p, hsa-miR-30a-5p, hsa-miR-648, hsa-miR-29b-1-5p, hsa-miR-3689c, hsa-miR-627-3p, hsa-let-7g-5p, hsa-miR-410-3p, hsa-miR-30b-5p, hsa-miR-6516-5p, hsa-miR-6883-5p, hsa-miR-4673, hsa-miR-149-3p, hsa-miR-27b-3p, hsa-miR-4279, hsa-miR-4644, hsa-miR-21-5p, hsa-let-7a-5p, hsa-miR-6749-3p, hsa-miR-379-3p, hsa-miR-6754-5p, hsa-miR-8082, hsa-miR-4789-5p,
hsa-miR-6779-5p, hsa-miR-198, hsa-miR-1269b, hsa-miR-377-5p, hsa-miR-6881-3p, hsa-miR-4740-3p, hsa-miR-3183, hsa-miR-1273h-5p, hsa-miR-6126, hsa-miR-891b, hsa-miR-555, hsa-miR-1205, hsa-miR-6837-3p, hsa-miR-143-3p, hsa-miR-193b-3p, hsa-miR-5192, hsa-miR-211-3p, hsa-miR-658, hsa-let-7e-5p, hsa-miR-532-3p, hsa-miR-496, hsa-miR-6830-3p, hsa-miR-362-3p, hsa-miR-5680, hsa-miR-4659a-3p,
hsa-miR-4284, hsa-miR-34a-5p, hsa-miR-3662, hsa-miR-202-3p, hsa-miR-3065-5p, hsa-miR-383-3p, hsa-miR-6513-5p, hsa-miR-4655-5p, hsa-miR-603, hsa-miR-509-5p, hsa-miR-4301
